Organism: Homo sapiens
Source: miEAA, HMDD precursor

microRNAs (3):
- hsa-mir-873
- hsa-mir-616
- hsa-mir-509-1

microRNA set: Hearing Disorders
